Set: positive regulation of long-term neuronal synaptic plasticity
Species: Homo sapiens
Database: Harmonizome dataset GO Biological Process Annotations
Description: A process that increases long-term neuronal synaptic plasticity, the ability of neuronal synapses to change long-term as circumstances require. Long-term neuronal synaptic plasticity generally involves increase or decrease in actual synapse numbers. (Gene Ontology, GO_0048170)
Link: http://amigo.geneontology.org/amigo/term/GO:0048170
Set type: biological process
Association: gene-biological process associations from curated gene annotations
Measurement: association by literature curation

Genes (7):
BDNF EPHB2 GRM5 KIT NEURL1 NPTN SHANK3
